phenylalanine, tyrosine and tryptophan biosynthetic pathway
Homo sapiens, Rat Genome Database Pathway Ontology annotations

Those metabolic reactions involved in the synthesis of phenylalanine, tyrosine and tryptophan and which are intimately related. Although the body can not manufacture phenylalanine on its own, phenylalanine is the precursor of tyrosine. Phenylalanine together with tryptophan governs the release of an intestinal hormone - cholecystokinin.

Identifier: PW:0000075
Parent terms: is a amino acid metabolic pathway (KEGG)
Evidence codes: IEA electronic annotation

Genes annotated directly: IEA from KEGG (5):
- GOT1 (glutamic-oxaloacetic transaminase 1)
- PAH (phenylalanine hydroxylase)
- IL4I1 (interleukin 4 induced 1)
- TAT (tyrosine aminotransferase)
- GOT2 (glutamic-oxaloacetic transaminase 2)
